# mutism

Organism: Xenopus tropicalis
Source: Alliance of Genome Resources disease annotations
Evidence codes: IEA electronic annotation

A speech disorder that involves a complete inability to speak.

Associated genes (1):
- cntnap2 (contactin associated protein 2): implicated via orthology, IEA based on CNTNAP2 (Hsa)

Identifier: DOID:4189
Synonyms: Conversion Mutism; conversion mutisms; Elective Mutism; Elective Mutisms; Kussmaul's Aphasia; Kussmaul Aphasia
Parent terms: is a Neurodevelopmental Disorders; is a speech disorder
